GO term: tissue remodeling
Species: Rattus norvegicus
Database: Gene Ontology annotations
Description: The reorganization or renovation of existing tissues. This process can either change the characteristics of a tissue such as in blood vessel remodeling, or result in the dynamic equilibrium of a tissue such as in bone remodeling.
Identifier: GO:0048771
Synonyms: tissue remodelling
Parent terms: is a multicellular organismal process
Child terms with annotated genes: blood vessel remodeling (52); atrial ventricular junction remodeling (2); bone remodeling (56); mammary gland involution (14); Sertoli cell barrier remodeling (2); connective tissue replacement (17)
Aspect: biological process
Evidence codes: IBA biological aspect of ancestor; IDA direct assay; IEA electronic annotation; IEP expression pattern; ISO sequence orthology; TAS traceable author statement

Genes annotated directly (11):
- Ahr (aryl hydrocarbon receptor): involved in, IEP PMID:23887904; IEA
- Axl (Axl receptor tyrosine kinase): involved in, TAS PMID:16285961
- Cyp1a1 (cytochrome P450, family 1, subfamily a, polypeptide 1): involved in, IEP PMID:23887904
- Gas6 (growth arrest specific 6): involved in, TAS PMID:16285961
- Hif1a (hypoxia inducible factor 1 subunit alpha): involved in, IEP PMID:23887904
- Mmp14 (matrix metallopeptidase 14): involved in, IDA PMID:16740171
- Mmp2 (matrix metallopeptidase 2): involved in, IDA PMID:16740171; IBA; IEA
- Mmp9 (matrix metallopeptidase 9): involved in, IDA PMID:16740171; IEA
- Tie1 (tyrosine kinase with immunoglobulin-like and EGF-like domains 1): involved in, ISO
- Tnnt2 (troponin T2, cardiac type): involved in, IEP PMID:23887904
- Vegfa (vascular endothelial growth factor A): involved in, IEP PMID:23887904

Genes annotated directly: acts upstream of or within, ISO (15):
- Ankrd11 (ankyrin repeat domain 11)
- Lipa (lipase A, lysosomal acid type)
- Adamdec1 (ADAM-like, decysin 1)
- Chd7 (chromodomain helicase DNA binding protein 7)
- Col6a1 (collagen type VI alpha 1 chain)
- Tsc2 (TSC complex subunit 2)
- Mir29b-3 (microRNA mir-29b-3)
- Mir29b1 (microRNA 29b-1)
- Fam114a1 (family with sequence similarity 114, member A1)
- Cela1 (chymotrypsin like elastase 1)
- Fosl2 (FOS like 2, AP-1 transcription factor subunit)
- Mir29b2 (microRNA 29b-2)
- Gnat2 (G protein subunit alpha transducin 2)
- Abcg2 (ATP binding cassette subfamily G member 2)
- Mir29a (microRNA 29a)

Further genes annotated to more specific terms (133):
Abcb1b, Acp5, Actr3, Acvr2b, Acvrl1, Adra1b, Adrb2, Arg1, Atg5, Atp7a, Bak1, Bax, Bbln, Bgn, Bmpr2, Bsx, C20h6orf89, Capn1, Cav1, Cbs, Ccdc154, Ccdc92, Ccl2, Ccr2, Clec10a,
Cp, Crb1, Csrp3, Cthrc1, Ctnnb1, Cts8, Ctsk, Ctss, Dbh, Dll4, Dock5, Ednra, Efna2, Elf3, Eln, Enpp1, Epas1, Epha2, Erbb2, Erbb3, Eva1a, Ext1, F2r, Fabp1, Fam3a,
Fgf10, Fgf8, Filip1l, Fkrp, Flna, Foxc1, Foxc2, Fut1, Gdf5, Gja1, Gja5, Gpr55, Gsk3b, Gusb, Herc1, Hnf1a, Hoxa3, Htr1b, Igf1, Igfbp5, Ihh, Il1a, Il6, Il7, Itga4,
Jag1, Lgr4, Lif, Lrp5, Lrp6, Lrrc25, Lrrk1, Ltbp3, Lypd8l1, Mdm2, Mef2c, Mitf, Ncdn, Ndp, Nfatc3, Nfkb1, Nol3, Nos2, Nos3, Notch2, Nox4, Nppc, Npr2, Npr3, P3h4,
Prkaca, Pth, Pth1r, Ptk2b, Ptn, Ptprv, Rab3d, Rab7a, Rac1, Rac2, Rassf2, Rbpj, Rspo3, Sema3c, Sfrp4, Slc34a1, Snx10, Spp2, Src, Stat5a, Tbx1, Tgfb2, Tgfbr3, Tgm2, Timp1,
Tnfsf11, Tns3, Tph1, Tpp1, Traf6, Ugt1a1, Umod, Wnt16
